notochord cell differentiation
Xenopus laevis, Gene Ontology annotations

The process in which relatively unspecialized cells acquire specialized structural and/or functional features cells that make up the notochord. Differentiation includes the processes involved in commitment of a cell to a notochord cell fate.

Identifier: GO:0060034
Parent terms: is a cell differentiation; part of notochord development
Aspect: biological process
Evidence codes: IMP mutant phenotype

Genes annotated directly (1):
- qki.S (QKI, KH domain containing, RNA binding S homeolog): acts upstream of or within, IMP PMID:9303534
